Gene set: dendrite
Species: Homo sapiens
Database: Harmonizome dataset COMPARTMENTS Text-mining Protein Localization Evidence Scores
Description: A neuron projection that has a short, tapering, often branched, morphology, receives and integrates signals from other neurons or from sensory stimuli, and conducts a nerve impulse towards the axon or the cell body. In most neurons, the impulse is conveyed from dendrites to axon via the cell body, but in some types of unipolar neuron, the impulse does not travel via the cell body. (Gene Ontology, GO_0030425)
Set type: cellular component
Association: protein-cellular component associations from automated text-mining of biomedical literature
Measurement: association by text-mining

Genes (869):
PVALB, GRIA1, TH, BDNF, CALB1, MARCHF7, GRIN2B, MAP2, CHAT, GRIN2A, GAD2, TAC1, CALB2, GRM1, SYP, PPP1R9B, GRIA4, SST, SHANK3, GRM5, DBN1, FMR1, HOMER1, GPHN, NPY,
DLG3, DLG4, CAMK2G, DLG1, SLC17A6, ARC, PSD, TJP1, OPRM1, GRIA2, SLC17A7, SHANK1, MAPT, TACR1, HCN1, SHANK2, ICAM5, NPS, DSCAM, ACHE, RELN, CALM1, NRGN, CALM3, CALM2,
CCK, GAD1, CRH, PDYN, NGF, GUK1, GRIK1, MAP1B, SYN1, NTS, DCX, RAC1, RAC3, OPN4, DBH, GRIP1, CHRNA4, DLGAP1, BSN, GJD2, SLC18A3, GRM2, CDK5, CNR1, CDC42,
PNMT, RICTOR, PICK1, STAU1, KCNC1, NLGN1, CAMK2A, SDF4, LRRC7, AKT1, MAP4, CA4, SYNPO, EPHB3, GRIA3, GAP43, GNRH1, CREB1, NGFR, NTF3, SLC1A6, GRM6, DRD2, OPHN1, HTR1A,
RBFOX3, EPHA4, SRC, APP, NCAM1, GAL, SLC32A1, MYO5A, GABBR1, HCN2, SEMA3A, DPYSL2, CALCA, SLC6A1, GRIN1, GRID2, VIP, EPHB2, FOS, CDH2, HOMER2, MEA1, KALRN, TPH1, CA1,
FYN, CTNND2, KCNA4, MAGI2, TRPM1, GFAP, PTPRZ1, MECP2, NLGN2, LRPAP1, CRHR1, CPEB1, POMC, GRIN2C, BAIAP2, MAP1A, ARHGAP32, SACS, CA13, DLGAP2, STRN, TECTA, PSEN1, KIF17, DNM2,
SLC1A2, SLC1A3, NDUFB11, GDA, TRH, NTNG2, SLC17A8, MTOR, OXT, NEXN, NRG1, ITPKA, DISC1, RAP1GAP, EIF4G2, ARHGAP33, CBLN1, NTF4, RGS7, STRN4, RBM10, PAK3, LSAMP, ACTN2, CABP1,
ARHGEF6, STAU2, TNR, PISD, ITPR1, GDF5, GNB5, CASK, HAPLN4, BCS1L, CARTPT, ERBB4, KCNA2, KARS1, TYR, CNKSR2, KIRREL2, PPP1R1B, DSCAML1, CTTN, DECR1, PHF1, HCRT, NLGN3, RGS11,
CRIPT, CYFIP1, PTPRD, TIAM1, RGS7BP, MGAM, SLC16A7, DLX1, IL1RAPL1, ANK1, PALM, THY1, GRM4, KCNA1, EMX1, ADRA2A, KCNJ9, PENK, GYPE, ESR1, PTPN12, PTPN11, NFKBIZ, GRM7, CAMK2N2,
HCN4, HPCA, GDNF, GSK3B, ASIC1, NTNG1, TUBA1A, RTN4, AVP, DNM3, CAMKK2, KCNC2, EGFLAM, SLC1A1, PRNP, PORCN, ARF6, DDN, CTBP2, PARD6A, CD86, RAPGEF2, CASP3, HTT, FGF2,
GPM6A, PAK1, GRIN2D, LRFN1, NEFH, ITPR3, DOCK4, SOX14, CTTNBP2, DPYSL4, L1CAM, NETO1, ADRA2C, RCVRN, EFNB1, NRN1, DNAH8, KIF23, KIF21B, LRRC4, SRR, LRRC4C, LGALS4, NTN1, CSAD,
SCN8A, DMD, LRFN2, ANK3, NRCAM, HPCAL1, CORT, PTN, SP4, ANKS1B, RYR1, GIT1, MLPH, NYX, DAGLA, MIR212, SRGAP3, RTN4RL2, ADCYAP1, CX3CR1, IQSEC2, YWHAQ, NHERF1, ROBO2, KCNB2,
SLC18A2, KNDC1, CRMP1, STK11, DPP6, SLC6A4, SEMG1, FSCN1, NLGN4X, KCNC3, HAPLN1, SEMA3F, BMP7, PLK2, TRIM3, DPYSL5, VASP, ATP2B2, PDE10A, KLHL15, CADM1, MPDZ, RTN4R, BTBD3, LIMK1,
AFDN, ENO2, NSF, KCNC4, GRIN3A, SPG7, PTEN, B3GAT1, CPEB3, SYNPR, BCHE, NCAN, HNRNPA2B1, ADCY2, SCGN, NR3C1, ARHGAP35, STMN2, INS, APOE, NCKIPSD, ESR2, NSG1, HOMER3, COX5A,
NOTCH1, ZFR2, NPAS4, EFNA3, GLS, CD83, SLC12A5, HDC, ARHGEF7, TAP1, NGEF, CALY, NTRK2, TRAPPC4, RAB27A, TRPC5, INA, RAB17, CDH7, AKAP5, BAIAP2L1, TNC, GLS2, POU4F2, PLXNA4,
UBE3A, KIF1A, GRID2IP, RAB8A, ISL1, SRCIN1, DNER, CDKL5, MBP, SDCBP2, TSN, ATXN1, S100B, ELL, ACD, TNIK, CDH19, SYNGAP1, CELSR3, TACR3, EPS8, SDC2, YIF1B, LRRK2, DPP7,
H2BC11, MARCKS, BCAN, KCNN2, CACNA1B, NRP2, TSPAN5, BEGAIN, KIFC2, ACTG1, LRFN5, PPP1R9A, DLGAP3, PKN1, SHARPIN, NRP1, AKAP1, PABPC1, CAPRIN1, KCNQ5, SYT16, ZC4H2, PRR7, ZDHHC8, KCNMA1,
CACNG5, PDZK1, PRKCG, KIDINS220, PDLIM5, ARHGEF9, NCS1, ELMO2, EFNB2, PRICKLE2, MYEF2, CNTFR, ARHGAP18, PALMD, RETREG3, STARD13, PRKAR2B, ADGRL3, NES, WNT2, SPAST, LIN7A, N4BP3, PRDM10, PCDH11Y,
IGF1, MMP9, PRKD1, TRPC3, SYT1, NRXN1, ACTB, MARK2, PCDH11X, PLPP6, PPEF2, HAPLN2, SYNCRIP, CSPG5, DTNB, PTPA, PACSIN1, CNTNAP4, DTNBP1, VSNL1, RTN4RL1, SNAP23, NEGR1, NEURL1B, CNTF,
KIF3C, CTNS, NEUROD1, SEMA7A, PLXNB1, PALM2AKAP2, CPEB2, PALM3, EFNB3, PREX2, NECTIN1, DRD1, AP4M1, TARP, NNAT, AACS, RHO, NPAT, PPP1R12A, FXR2, SEMA3C, SEMA4D, PRKN, PANX1, MAPK3,
KIF3A, PURA, LRFN3, JUN, FAAH, KCNJ4, PTPRT, KCNJ2, SLC2A8, NRSN1, SLC30A3, ENOPH1, TFRC, EPB41L1, DACT1, TRPV1, NETO2, TRAK2, HAPLN3, GNG7, AIF1, GRIK4, BRSK1, CMC2, GRIK2,
SEMA4F, EZR, DCC, AGRP, KCNJ3, MITF, CDC42BPG, RASGRF2, CNTN2, RGS8, TYRP1, ARHGEF4, DYRK1A, VEZT, PLEK, KCTD12, PLXNA3, MRAP, P2RX2, CD40, RAB8B, TRPC1, FAT3, NRTN, PKD1P6,
CD80, EIF4E, CD4, SLITRK5, CD44, MC1R, DOK6, NBPF15, NOS1AP, SV2A, MRO, CACNA1A, PCP2, HCN3, APBA1, KCNN3, ARHGEF25, F2RL1, PLAT, SORCS3, CSF2, FARP1, PPP1R16B, FUS, TANC2,
GHRH, FAT1, PPFIA1, PPP2R2D, ALB, TANC1, DPP10, PFN2, RAPGEF4, SCN2A, COA8, KIF5C, DLL1, RYR3, SSTR2, RAP1B, NCK2, PLEKHA1, TULP1, NCR3, KCNQ2, RAC2, ADGRB1, KIF13B, ARHGAP39,
PIK3AP1, NEFM, SLC6A2, LEPR, ITPKB, MPP3, GPR162, STX4, DNM1, SEPTIN7, GABBR2, WAS, ARHGAP44, DAG1, CAMK2B, MOB4, CACNA1F, EPHA7, KIAA0319L, DGCR8, VAMP2, NEFL, SLC4A10, PTPN13, SRGAP2,
SPIRE2, DGKB, LRRTM2, NOS1, NEUROG3, SORCS2, CRIPAK, SCN3A, CPLX2, SLC1A7, GRP, STX12, HTR3A, TSPO, PLEKHA2, NEXMIF, CPEB4, GNG13, UPF3A, RASGRP1, SLC17A5, GLB1, MIR190A, AKAP7, JAKMIP1,
NTM, PPP1CA, LATS1, DICER1, CNTNAP2, SCRIB, WDR81, DAGLB, FGF1, GSKIP, PLAAT5, PDLIM2, SEMA6A, SOD2, NCK1, FXYD6, PTK2B, FRMPD4, RNASE13, EPB41, HNRNPDL, PTPN3, PFN1, DVL1, CSN1S1,
LEP, SDCBP, HTR7, OPRK1, LRRTM1, OXTR, DGKZ, NEUROD2, MLANA, SEZ6, APLP1, GLUL, KCTD8, NOSIP, UPF3B, TAOK2, KCNJ14, CYP46A1, DCLK2, KCNG1, EIF2AK3, CA3, PLXNC1, DOCK1, TMEM245,
ALPP, RASGRF1, ADAM22, RNF216, CDH8, RAB3A, FST, PTCHD1, PTCH1, DNTT, NF1, MCF2, EPM2A, MAG, HNRNPR, ADORA1, REST, RAP1GAP2, TOR1A, MAPK8, FAIM2, NXN, TNF, SSTR4, NTSR1,
CDKL3, ZNF41, HTR5A, AMPH, SDK2, TSC2, GHRL, RORA, LY75, NAGK, FBXO33, DYNLL2, NVL, OMG, VPS72, SKOR2, MSN, LZTS2, VCAN, PUM2, FRY, PPP1CB, F2, KCNQ3, TP53I3,
LRRTM4, P2RX7, DNAAF10, TGOLN2, KCNB1, KHDRBS1, RDX, CHRM2, ZDHHC2, CEND1, SNAPIN, DLG2, CUX2, GABRA1, DYNLRB1, CCR7, FEZF2, TLL1, SEPTIN5, ADGRL2, EEF2, RASGEF1B, SPTBN2, HCRTR1, NXPH1,
RGS9BP, PNMA2, SHH, GLUD2, BCL11A, TIAM2, HNRNPC, ZNF81, NHLRC1, GUCY2C, PPM1E, AGPS, PRSS12, CAMKV, MECOM, ARHGAP1, PLCB4, CPNE6, CHRM4, RASA1, IL1B, ALPG, ALPL, LLGL1, SCN10A,
APLP2, STXBP5L, ADAM10, BLOC1S5, BRD1, PIP4K2B, NPR1, ABI2, SLC9A5, GPR179, HRAS, EPHB1, PSEN2, HDAC9, SYNGR2, CDC42EP3, CDC42EP4, ZAN, STK38, ENTPD2, FXYD1, ABI3BP, CTBS, SERF1B, SERF1A,
IARS1, PAX7, IFI30, FRMD3, PAX6, CHRNA5, ANLN, CPN1, GMFB, PEX5L, CHL1, PAFAH1B1, FURIN, SLC7A4, AP1M2, AP2M1, EMX2, SOD1, GRB2, PLXNA2, TPBG, POMT1, CXCL10, RGS12, CCR8,
CNTN6, MYO1D, SEMA6C, RGS14, DPYSL3, PTOV1, TGS1, STK25, IGBP1, PRKG1, HMOX2, DSE, SYT3, CALR, MRTFA, CTNNBIP1, SSTR1, SORL1, FKTN
